Bile acid CoA ligase deficiency and defective amidation ORPHA:276066
Homo sapiens, Enrichr library Orphanet Augmented 2021

Set type: genes associated with a disease
Resource: http://www.orphadata.org/

Genes (101):
PPP5D1P, TAT, EFCAB12, ACSM2A, RPAP2, CFAP92, C4orf36, CCDC125, C12orf76, GNRHR2, SPATA6L, ZC3H11D, G6PC1, KCNB1, SLC22A25, CCL16, CTCFL, MYLK3, C15orf40, LECT2, SERPINA10, GDPGP1, MTRFR, DHODH, ASTN2,
RDH16, YWHAQP5, C2orf92, CCDC30, FBXO15, NOPCHAP1, UGT1A1, GALR1, UTS2B, POU5F2, AGXT, ADH4, C4BPB, SFXN2, ADAMTSL3, ALG14, UPB1, SPP2, CCDC38, GPLD1, KIR3DX1, MPV17L, SLC14A2, A1BG, CPN2,
CYP3A43, AKR1B15, CA5A, TMEM212, PSMG4, MPLKIP, FAM47E, MTO1, CNDP1, FAM228B, CCDC122, NPFFR1, CYB5R5, CYP4A11, NUGGC, SPRYD4, GYG2P1, PCDHB1, SAG, IYD, FAM221A, ZBTB8B, ADAM32, METTL21A, SLC13A5,
ACSM2B, C12orf60, APOF, KIAA2012, HRG, HYKK, ASB3, INO80C, CYP1A2, HNRNPA1P54, SCLY, CYP3A5, SLC27A5, GTF2IP7, KIAA1328, OLA1P3, ZNF26, MRPS17P1, MIPOL1, HAMP, PGBD4, SLC35E3, CRYBB2P1, PATE4, HTN1,
WDPCP
